nuclear migration by microtubule mediated pushing forces
Candidozyma auris, Gene Ontology annotations

The directed movement of the nucleus by pushing forces exerted by polymerization of backward-extending microtubules.

Identifier: GO:0098863
Parent terms: is a nuclear migration; is a microtubule polymerization based movement; is a microtubule-based transport
Aspect: biological process
Evidence codes: IEA electronic annotation

Genes annotated directly (3):
- B9J08_003245: acts upstream of or within, IEA
- B9J08_004499: acts upstream of or within, IEA
- B9J08_005130: acts upstream of or within, IEA
